# long-chain fatty acid binding

Organism: Rattus norvegicus
Source: Gene Ontology annotations
Aspect: molecular function
Evidence codes: IBA biological aspect of ancestor; IDA direct assay; IEA electronic annotation; ISO sequence orthology; ISS sequence or structural similarity

Binding to a long-chain fatty acid. A long-chain fatty acid has an aliphatic tail containing 13 to 22 carbons.

Genes annotated directly (7):
- Fabp2 (fatty acid binding protein 2): enables, IDA PMID:9063893; IBA; IEA; ISO
- Fabp3 (fatty acid binding protein 3): enables, IBA; IEA; ISO
- Fabp4 (fatty acid binding protein 4): enables, ISS; ISO
- Fabp9 (fatty acid binding protein 9): enables, IBA
- Prr7 (proline rich 7 (synaptic)): enables, ISS; IEA; ISO
- Rida (reactive intermediate imine deaminase A): enables, IDA PMID:10101265
- Ucp1 (uncoupling protein 1): enables, ISS; IEA; ISO

Further genes annotated to more specific terms (17):
Alox5ap, Cd36, Cd36l1, Cyp4a2, Cyp4a2l1, Cyp4f1, Fabp1, Gpr31, Hnf4a, LOC134486712, Pitpna, Ppard, Pparg, Scp2, Snca, Stx3, Tmem175

Identifier: GO:0036041
Synonyms: long chain fatty acid binding
Parent terms: is a fatty acid binding
Child terms with annotated genes: icosatetraenoic acid binding (11); oleic acid binding (6); linoleic acid binding (1); stearic acid binding (2)
